Factor: EBF1 (EBF transcription factor 1) (part 5 of 5)
Species: Homo sapiens
Database: GTRD 20.06
Method: at least one ChIP-seq meta-cluster of the factor in the promoter, -1000 to +100 bp from the transcription start site

Bound genes, continued:
RPL7P50 RPL7P60 RPL8 RPL9 RPL9P24 RPLP0 RPLP1 RPLP1P13 RPLP2 RPLP2P4 RPP14 RPP21 RPP25L RPP30 RPP38 RPP38-DT RPPH1 RPRD1B RPRD2 RPRM RPS10 RPS10-NUDT3 RPS10P13 RPS10P20 RPS11
RPS13 RPS13P2 RPS13P8 RPS14 RPS15 RPS15A RPS15AP1 RPS15AP29 RPS15P1 RPS16 RPS16P6 RPS17 RPS18 RPS19 RPS19BP1 RPS2 RPS20 RPS20P28 RPS21 RPS21-DT RPS25 RPS25P7 RPS26 RPS26P21 RPS26P59
RPS26P9 RPS27A RPS27AP16 RPS29 RPS2P32 RPS2P46 RPS3 RPS3AP18 RPS3AP47 RPS4X RPS4XP16 RPS5 RPS5P5 RPS6 RPS6KA1 RPS6KA2 RPS6KA4 RPS6KA5 RPS6KB1 RPS6KB2 RPS7 RPS7P1 RPS8 RPSA RPSAP31
RPSAP74 RPUSD1 RPUSD2 RPUSD3 RPUSD4 RRAD RRAGA RRAGB RRAGC RRAGC-DT RRAGD RRAS RRBP1 RREB1 RRM1 RRM2 RRM2B RRN3 RRN3P1 RRP1 RRP12 RRP1B RRP7A RRP7BP RRP8
RRP9 RRS1-DT RSAD1 RSAD2 RSBN1 RSBN1L RSF1 RSL1D1 RSL24D1 RSPH1 RSPH1-DT RSPH14 RSPH3 RSPO2 RSRC1 RSRP1 RSU1 RTCA RTEL1 RTEL1-TNFRSF6B RTF1 RTF2 RTKN RTL10 RTL6
RTL8A RTN3 RTN4 RTN4IP1 RTN4R RTN4RL1 RTN4RL1-AS1 RTP5 RTRAF RTTN RUBCN RUBCNL RUFY1 RUFY2 RUFY3 RUMY2 RUNDC1 RUNDC3A RUNDC3B RUNX1T1 RUNX2 RUNX3 RUSC1 RUSC1-AS1 RUSC2
RUVBL1 RUVBL1-AS1 RUVBL2 RWDD1 RWDD3 RWDD3-DT RWDD4 RXFP3 RXFP4 RXRA RXYLT1 RYK RYR3 S100A1 S100A10 S100A11 S100A13 S100A14 S100A2 S100A3 S100A4 S100A5 S100A6 S100A7A S100A9
S100PBP S100Z S1PR1 S1PR2 S1PR4 S1PR5 SAA2 SAA2-SAA4 SAAL1 SAC3D1 SACK1E SACK1G SACM1L SAE1 SAFB SAFB2 SAG SAILR SAMD10 SAMD11 SAMD12 SAMD13 SAMD14 SAMD15 SAMD3
SAMD4A SAMD4B SAMD9 SAMHD1 SAMSN1 SAMTOR SANBR SAP30 SAP30-DT SAP30BP SAP30L SAPCD1 SAPCD2 SAR1A SAR1B SARAF SARDH SARM1 SARS1 SARS2 SART1 SART3 SASH1 SASH3 SAT1
SAT1-DT SAT2 SATB1 SATB2 SAV1 SAXO1 SAXO2 SAXO4 SAXO6 SAYSD1 SBDS SBDSP1 SBF1 SBF2 SBF2-AS1 SBK2 SBNO1 SBNO2 SC5D SCAANT1 SCAF1 SCAF11 SCAF4 SCAF8 SCAI
SCAMP1 SCAMP1-AS1 SCAMP2 SCAMP3 SCAMP4 SCAMP5 SCAND1 SCAND3 SCAND3-AS1 SCAP SCARB1 SCARB2 SCARF1 SCARNA13 SCARNA16 SCARNA17 SCARNA2 SCAT1 SCD SCD5 SCFD1 SCGB2A1 SCIMP SCLT1 SCLY
SCMH1 SCMH1-DT SCML1 SCML2 SCML4 SCN4A SCN4B SCN5A SCN8A SCN9A SCNN1G SCO1 SCO2 SCP2 SCPEP1 SCRIB SCRN3 SCRT2 SCTR SCUBE1 SCX SCYL1 SCYL3 SDAD1 SDAD1P1
SDC1 SDC3 SDC4 SDCBP SDCBP2 SDCBP2-AS1 SDCCAG8 SDE2 SDF2L1 SDF4 SDHA SDHAF1 SDHAF2 SDHAF3 SDHAP1 SDHAP2 SDHAP3 SDHAP4 SDHB SDHC SDHD SDK1 SDK2 SDR39U1 SDR42E1
SDR42E2 SDSL SEC11A SEC11C SEC13 SEC14L1 SEC14L2 SEC16A SEC1P SEC22B SEC22C SEC23A SEC23IP SEC24A SEC24B SEC24B-AS1 SEC24C SEC24D SEC31A SEC61A2 SEC61B SEC61G SEC61G-DT SEC63 SECISBP2
SECISBP2L SECTM1 SEL1L SEL1L3 SELENBP1 SELENOH SELENOI SELENOK SELENOM SELENOO SELENOOLP SELENOT SELENOW SELL SELPLG SEMA3B SEMA3G SEMA4A SEMA4B SEMA4C SEMA4D SEMA6A SEMA6C SEMA7A SENCR
SENP1 SENP2 SENP3 SENP6 SENP7 SENP8 SEPHS1 SEPSECS SEPTIN1 SEPTIN10 SEPTIN11 SEPTIN2 SEPTIN3 SEPTIN4 SEPTIN5 SEPTIN7 SEPTIN7-DT SEPTIN7P13 SEPTIN8 SEPTIN9 SEPTIN9-DT SERAC1 SERBP1 SERF2 SERGEF
SERHL SERHL2 SERINC3 SERINC4 SERINC5 SERP1 SERPINA1 SERPINB1 SERPINB2 SERPINB8 SERPIND1 SERPINE1 SERPINE2 SERPINF1 SERPINH1 SERPINI1 SERTAD1 SERTAD2 SERTAD3 SERTAD3-AS1 SESN1 SESN2 SESN3 SESTD1 SET
SETBP1 SETBP1-DT SETD1A SETD2 SETD3 SETD5 SETD6 SETDB1 SETDB2 SETMAR SETX SEZ6 SEZ6L2 SF1 SF3A1 SF3A2 SF3A3 SF3B1 SF3B2 SF3B4 SF3B5 SF3B6 SFI1 SFMBT1 SFMBT2
SFN SFPQ SFR1 SFSWAP SFT2D1 SFT2D2 SFT2D3 SFTA2 SFTPB SFTPC SFXN2 SFXN3 SFXN5 SGCA SGCB SGF29 SGK1 SGK3 SGMS1 SGMS2 SGO1 SGO2 SGPL1 SGPP1 SGPP2
SGSH SGSM2 SGSM3 SGTA SGTB SH2B1 SH2B2 SH2B3 SH2D2A SH2D3A SH2D3C SH2D4B SH2D5 SH2D6 SH2D7 SH3BGR SH3BGRL SH3BGRL3 SH3BP1 SH3BP2 SH3BP5 SH3BP5L SH3GL1 SH3GLB1 SH3GLB2
SH3KBP1 SH3PXD2A SH3PXD2A-AS1 SH3RF1 SH3RF3 SH3TC1 SH3TC2 SH3TC2-DT SH3YL1 SHANK1 SHANK2 SHARPIN SHB SHBG SHC1 SHC4 SHCBP1 SHF SHFL SHH SHISA5 SHISA9 SHKBP1 SHLD2 SHLD3
SHMT1 SHMT2 SHOC1 SHOC2 SHPRH SHQ1 SHROOM1 SHROOM3 SIAE SIAH1 SIAH2 SIDT1 SIDT2 SIGIRR SIGLEC10 SIGLEC15 SIGLEC17P SIGLEC6 SIGMAR1 SIK2 SIK3 SIL1 SIMC1 SIN3A SIN3B
SINHCAF SIPA1 SIPA1L1 SIPA1L3 SIRAL1 SIRAL2 SIRPB2 SIRT1 SIRT3 SIRT4 SIRT5 SIRT6 SIRT7 SIT1 SIVA1 SIX4 SIX5 SKA1 SKA3 SKAP1 SKIC2 SKIC3 SKIC8 SKIDA1 SKIL
SLA SLAIN1 SLAMF1 SLAMF7 SLAMF8 SLBP SLC10A2 SLC10A3 SLC10A7 SLC11A1 SLC11A2 SLC12A2 SLC12A2-DT SLC12A4 SLC12A5 SLC12A6 SLC12A7 SLC12A8 SLC12A9-AS1 SLC13A3 SLC14A2 SLC15A3 SLC15A4 SLC16A1 SLC16A10
SLC16A11 SLC16A13 SLC16A14 SLC16A2 SLC16A3 SLC16A6 SLC16A7 SLC16A9 SLC17A1 SLC17A3 SLC17A5 SLC17A7 SLC17A9 SLC18B1 SLC19A1 SLC1A1 SLC1A2 SLC1A2-AS1 SLC1A4 SLC1A5 SLC1A6 SLC20A1 SLC20A2 SLC22A11 SLC22A15
SLC22A23 SLC22A4 SLC22A5 SLC22A7 SLC23A1 SLC24A1 SLC25A1 SLC25A10 SLC25A12 SLC25A13 SLC25A14 SLC25A15 SLC25A16 SLC25A19 SLC25A20 SLC25A22 SLC25A23 SLC25A25 SLC25A28 SLC25A29 SLC25A3 SLC25A30 SLC25A32 SLC25A35 SLC25A36
SLC25A38 SLC25A39 SLC25A4 SLC25A42 SLC25A44 SLC25A45 SLC25A46 SLC25A5 SLC25A5-AS1 SLC25A51 SLC25A6 SLC26A11 SLC26A2 SLC26A4 SLC26A6 SLC26A8 SLC27A1 SLC27A3 SLC27A4 SLC27A5 SLC29A1 SLC2A1 SLC2A1-DT SLC2A11 SLC2A14
SLC2A4 SLC2A4RG SLC2A5 SLC2A6 SLC2A9 SLC2A9-AS1 SLC30A4 SLC30A5 SLC30A6 SLC30A6-DT SLC30A7 SLC31A1 SLC33A1 SLC33A2 SLC34A1 SLC34A3 SLC35A1 SLC35A2 SLC35A3 SLC35A4 SLC35A5 SLC35B1 SLC35B2 SLC35B3 SLC35B4
SLC35C1 SLC35D1 SLC35E1 SLC35E2B SLC35E3 SLC35E4 SLC35F1 SLC35F2 SLC35F5 SLC35F6 SLC35G1 SLC35H1 SLC36A4 SLC37A1 SLC37A2 SLC37A3 SLC37A4 SLC38A1 SLC38A10 SLC38A12 SLC38A2 SLC38A2-AS1 SLC38A4-AS1 SLC38A5 SLC38A6
SLC38A7 SLC38A9 SLC39A1 SLC39A10 SLC39A11 SLC39A13 SLC39A14 SLC39A3 SLC39A4 SLC39A5 SLC39A6 SLC39A8 SLC39A9 SLC3A2 SLC41A1 SLC41A2 SLC41A3 SLC41A3-AS1 SLC43A2 SLC43A3 SLC44A1 SLC45A1 SLC46A1 SLC47A2 SLC48A1
SLC49A4 SLC4A11 SLC4A1AP SLC4A2 SLC4A4 SLC4A5 SLC4A7 SLC4A8 SLC4A8-AS1 SLC50A1 SLC51A SLC52A2 SLC5A3 SLC5A6 SLC60A1 SLC60A2 SLC60A2-DT SLC61A1 SLC66A1 SLC66A2 SLC66A3 SLC67A1 SLC68A1 SLC6A20 SLC6A3
SLC6A4 SLC6A6 SLC6A8 SLC6A9 SLC71A1 SLC71A3P SLC75A1 SLC7A1 SLC7A11 SLC7A5 SLC7A6 SLC7A7 SLC7A8 SLC8A2 SLC9A1 SLC9A3 SLC9A3-OT1 SLC9A5 SLC9A6 SLC9A7 SLC9A7P1 SLC9A8 SLC9B1 SLC9B2 SLC9C2
SLC9D1 SLCO2B1 SLCO3A1 SLCO4A1 SLCO4C1 SLCO5A1 SLCO5A1-AS1 SLEAR SLF2 SLFN11 SLFN12L SLFN13 SLFN5 SLFNL1 SLIT1 SLMAP SLTM SLU7 SLX4 SLX9 SMAD1 SMAD2 SMAD3 SMAD4 SMAD7
SMAGP SMAP1 SMAP2 SMARCA2 SMARCA4 SMARCAD1 SMARCAD1-DT SMARCAL1 SMARCC1 SMARCC2 SMARCD1 SMARCD2 SMARCD3 SMC3 SMC5 SMC6 SMCHD1 SMCO2 SMCO4 SMCR8 SMDT1 SMG1 SMG1P3 SMG1P5 SMG5
SMG6 SMG7 SMG9 SMIM10L1 SMIM12 SMIM13 SMIM14 SMIM14-DT SMIM15 SMIM15P2 SMIM19 SMIM20 SMIM26 SMIM36 SMIM45 SMIM5 SMIM7 SMKR1 SMNP SMPD1 SMPD2 SMPD3 SMPD4 SMPD4BP SMPDL3A
SMS SMTN SMURF1 SMURF2 SMYD2 SMYD3 SMYD4 SMYD5 SNAI1 SNAI2 SNAI3 SNAI3-AS1 SNAP23 SNAP29 SNAP47 SNAPC2 SNAPC3 SNCB SNCG SND1 SNED1 SNHG1 SNHG10 SNHG11 SNHG16
SNHG17 SNHG19 SNHG20 SNHG21 SNHG26 SNHG28 SNHG29 SNHG3 SNHG31 SNHG32 SNHG33 SNHG35 SNHG4 SNHG5 SNHG7 SNHG8 SNIP1 SNN SNORA13 SNORA14B SNORA17A SNORA17B SNORA21 SNORA24 SNORA26
SNORA31 SNORA31B SNORA37 SNORA41B SNORA48 SNORA70 SNORA71E SNORA74D SNORA77B SNORA78 SNORA7A SNORA80B SNORA80D SNORA9 SNORD10 SNORD101 SNORD118 SNORD125 SNORD12C SNORD13 SNORD15A SNORD15B SNORD18B SNORD2 SNORD21
SNORD25 SNORD26 SNORD27 SNORD35B SNORD36A SNORD36B SNORD36C SNORD38A SNORD38B SNORD3J SNORD46 SNORD48 SNORD49A SNORD50B SNORD51 SNORD54 SNORD55 SNORD59A SNORD60 SNORD65 SNORD83A SNORD83B SNORD95 SNORD96A SNORD99
snoZ196 SNRK SNRNP200 SNRNP25 SNRNP27 SNRNP35 SNRNP48 SNRNP70 SNRPA SNRPA1 SNRPA1-DT SNRPB SNRPB2 SNRPC SNRPD1 SNRPD2 SNRPD3 SNRPE SNTB2 SNTG2 SNU13 SNUPN SNX1 SNX10 SNX10-AS1
SNX11 SNX12 SNX13 SNX14 SNX15 SNX17 SNX18 SNX19 SNX2 SNX20 SNX22 SNX25 SNX25P1 SNX27 SNX29P2 SNX3 SNX30 SNX30-DT SNX32 SNX4 SNX5 SNX6 SNX8 SNX9 SNX9-AS1
SOAT1 SOAT2 SOBP SOCS1 SOCS2 SOCS3 SOCS3-DT SOCS4 SOCS7 SOD2 SON SORBS1 SORBS2 SORBS2-AS1 SORBS3 SORD SORL1 SORL1-AS1 SORT1 SOS1 SOS2 SOWAHA SOWAHC SOX12 SOX18
SOX2-OT SOX6 SOX9-AS1 SP1 SP100 SP110 SP140 SP2 SP3 SP4 SP7 SP9 SPA17 SPACA3 SPACA5 SPAG1 SPAG16 SPAG4 SPAG5 SPAG6 SPAG7 SPAG8 SPAG9 SPART SPAST
SPATA1 SPATA13 SPATA20 SPATA24 SPATA2L SPATA31E1 SPATA32 SPATA33 SPATA4 SPATA41 SPATA6L SPATA7 SPATC1 SPATC1L SPATS2 SPC24 SPC25 SPCS1 SPCS2 SPCS3-AS1 SPDL1 SPDYA SPDYC SPECC1 SPECC1-DT
SPECC1L SPECC1L-ADORA2A SPEG SPEN SPESP1 SPG11 SPG21 SPHK1 SPHK2 SPI1 SPIB SPIDR SPIN3 SPIN4 SPINK4 SPINT1 SPINT1-AS1 SPINT2 SPIRE1 SPIRE2 SPMIP3 SPMIP4 SPN SPNS1 SPNS2
SPNS3 SPO11 SPOCD1 SPOCK3 SPON2 SPOP SPOPL SPOUT1 SPPL2B SPPL3 SPR SPRED1 SPRED2 SPRTN SPRY1 SPRY2 SPRY4 SPRYD3 SPRYD4 SPSB3 SPTAN1 SPTB SPTBN1 SPTBN2 SPTBN4
SPTBN5 SPTLC1 SPTLC2 SPTY2D1 SPX SQOR SQSTM1 SRA1 SRBD1 SRC SRCAP SRD5A1 SRD5A3 SRD5A3-AS1 SREBF1 SREBF2 SREK1 SREK1IP1 SRF SRFBP1 SRGAP1 SRGAP2C SRGAP3 SRGN SRI
SRP14 SRP14-DT SRP19 SRP54 SRP68 SRP9 SRPRB SRR SRRD SRRM1 SRRM2 SRRM2-AS1 SRRM5 SRRT SRSF1 SRSF10 SRSF11 SRSF2 SRSF5 SRSF7 SRSF8 SRSF9 SS18 SS18L2 SSB
SSBP2 SSBP3 SSH1 SSH2 SSH3 SSNA1 SSPN-AS1 SSPOP SSR1 SSR2 SSR4 SSR4P1 SSRP1 SSTR3 SSU72 SSU72-AS1 SSUH2 SSX2IP ST13 ST14 ST18 ST20 ST20-MTHFS ST3GAL1 ST3GAL4
ST3GAL5 ST3GAL6 ST6GAL1 ST6GALNAC2 ST6GALNAC4 ST6GALNAC6 ST6GALNAC6-1 ST7-OT4 ST8SIA1 ST8SIA4 ST8SIA5 ST8SIA5-DT STAG1-DT STAG2 STAG3 STAG3L3 STAG3L4 STAG3L5P STAM STAM-DT STAM2 STAP1 STAP2 STARD10 STARD13
STARD3 STARD3NL STARD4 STARD6 STARD7 STARD9 STAT1 STAT2 STAT3 STAT4 STAT5A STAT5B STAT6 STAU2 STC2 STEAP2 STEAP3 STIL STIM1 STIM1-AS1 STIM2 STIM2-AS1 STIMATE STING1 STIP1
STK10 STK11 STK11IP STK16 STK17A STK17B STK24 STK25 STK26 STK3 STK32C STK33 STK35 STK36 STK38 STK39 STK4 STK4-DT STK40 STKLD1 STMN1 STMN3 STMP1 STN1 STOM
STOML1 STOML2 STON1 STOX1 STOX2 STPG2 STPG3 STRA6 STRADA STRADB STRBP STRIP1 STRIP2 STRN STRN3 STRN4 STS STT3A STT3A-AS1 STT3B STUM STX10 STX11 STX12 STX16
STX16-NPEPL1 STX17 STX18 STX18-AS1 STX1A STX2 STX3 STX4 STX5-DT STX6 STX7 STX8 STXBP1 STXBP3 STXBP4 STXBP6 STYK1 STYXL1 SUB1 SUCLA2 SUCLA2-AS1 SUCLG1 SUCO SUDS3 SUGCT
SUGP1 SUGP2 SULF2 SULT1A2 SUMF2 SUMO2 SUMO3 SUN1 SUN2 SUPT16H SUPT20H SUPT3H SUPT4H1 SUPT5H SURF1 SURF2 SURF4 SURF6 SUSD1 SUSD3 SUSD4 SUSD6 SUV39H1 SUV39H2 SUZ12
SV2B SVBP SVIL SVIP SVOP SWAP70 SWI5 SYAP1 SYBU SYCE1L SYCE2 SYCE3 SYCP2 SYCP2L SYDE2 SYMPK SYN1 SYN3 SYNC SYNCRIP SYNDIG1 SYNDIG1L SYNE1 SYNE2 SYNE3
SYNE3-AS1 SYNE4 SYNGAP1 SYNGR1 SYNGR2 SYNGR3 SYNGR4 SYNJ1 SYNM SYNPO SYNPO2L SYNRG SYP SYPL1 SYS1 SYS1-DBNDD2 SYT12 SYT16 SYT17 SYT3 SYT5 SYT7 SYT8 SYT9-AS1 SYTL1
SYTL3 SYVN1 SZRD1 SZT2 TAB1 TAB2 TAB3 TACC1 TACC2 TACC3 TACO1 TACR1 TACR2 TACSTD2 TADA1 TADA2A TADA3 TAF10 TAF12 TAF13 TAF15 TAF1A TAF1A-AS1 TAF1C TAF3
TAF4 TAF4B TAF5 TAF5L TAF6 TAF7 TAF9 TAF9B TAFA2 TAFA5 TAFAZZIN TAGAP TAGAP-AS1 TAGLN2 TAGLN3 TAL2 TALDO1 TAMALIN TAMM41 TANC1 TANGO2 TANGO6 TANK TAOK1 TAOK2
TAOK3 TAP1 TAP2 TAPBP TAPBPL TAPT1 TAPT1-AS1 TARDBP TARS2 TARS3 TAS1R1 TAS1R3 TASL TASOR TASOR2 TAT-AS1 TATDN1 TATDN2 TATDN3 TAX1BP1-AS1 TAX1BP3 TBC1D1 TBC1D10A TBC1D10B TBC1D10C
TBC1D12 TBC1D13 TBC1D14 TBC1D16 TBC1D17 TBC1D19 TBC1D2 TBC1D20 TBC1D22A TBC1D22B TBC1D23 TBC1D24 TBC1D25 TBC1D2B TBC1D30 TBC1D31 TBC1D4 TBC1D5 TBC1D8 TBC1D8-AS1 TBC1D8B TBC1D9 TBC1D9B TBCA TBCB
TBCCD1 TBCD TBCEL TBILA TBKBP1 TBL1X TBL1XR1 TBL2 TBL3 TBP TBPL1 TBX1 TBX10 TBX15 TBX21 TBX6 TBXA2R TBXAS1 TBXT TC2N TCAF1 TCAIM TCAP TCEA1 TCEA2
TCEA3 TCEAL1 TCEAL3 TCEAL4 TCEANC TCEANC2 TCERG1L TCF12 TCF19 TCF24 TCF25 TCF3 TCF4 TCF7 TCF7L2 TCFL5 TCHP TCIRG1 TCL1A TCP1 TCP11 TCP11L1 TCP11L2 TCTA TCTN1
TCTN3 TDG TDP1 TDP2 TDRD3 TDRD7 TEC TECPR1 TECPR2 TECR TEDC1 TEDC2 TEDC2-AS1 TEFM TEKT2 TEKT4 TEKT5 TELO2 TEMN3-AS1 TEN1 TEN1-CDK3 TENM4 TENT4A TENT4B TENT5A
TENT5B TENT5C TENT5C-DT TEP1 TERF2 TERT TES TESC TESK1 TESK2 TESMIN TESPA1 TET2 TET3 TEX14 TEX14BP TEX19 TEX2 TEX22 TEX26-AS2 TEX261 TEX264 TEX30 TEX38 TEX41
TEX48 TEX53 TEX9 TFAM TFAP2A TFAP2E-AS1 TFAP4 TFB1M TFB2M TFCP2 TFDP1 TFDP2 TFE3 TFEB TFF1 TFF3 TFG TFR2 TFRC TG TGDS TGFA TGFB1 TGFB1I1 TGFBR1
TGFBR2 TGFBR3 TGFBRAP1 TGIF1 TGIF2 TGIF2-RAB5IF TGM2 TGM5 TGM7 TH2LCRR THADA THAP1 THAP11 THAP12 THAP3 THAP4 THAP5 THAP7 THAP7-AS1 THAP8 THAP9 THBS1 THBS3 THBS4 THEM4
THEM6 THEMIS2 THOC1 THOC3 THOC5 THOC6 THOC7 THOP1 THRA THRAP3 THSD4 THTPA THUMPD3-AS1 THY1 THYN1 TIA1 TIAL1 TIAM1 TIAM1-AS1 TIAM2 TICAM1 TICAM2 TICRR TIFA TIFAB
TIGD1 TIGD2 TIGD4 TIGD5 TIGD6 TIGD7 TIGIT TIMCC TIMELESS TIMM10 TIMM13 TIMM17A TIMM17B TIMM21 TIMM23 TIMM23B TIMM29 TIMM44 TIMM8B TIMM9 TIMMDC1 TIMP1 TIMP2 TINAGL1 TINF2
TIPARP TIPE1 TIPIN TJAP1 TJP2 TJP3 TK1 TK2 TKFC TLCD1 TLCD3B TLDC2 TLE1 TLE2 TLE3 TLE5 TLE6 TLK1 TLK2 TLL2 TLN1 TLN2 TLNRD1 TLR1 TLR10
TLR3 TLR5 TLR7 TLR9 TLX2 TM2D1 TM2D2 TM2D3 TM4SF19 TM4SF19-AS1 TM7SF2 TM7SF3 TM9SF1 TM9SF2 TM9SF3 TM9SF4 TMA16 TMA7 TMA7B TMBIM1 TMBIM4 TMBIM6 TMBIM7P TMC4 TMC6
TMC8 TMCC1 TMCC1-DT TMCC2 TMCC3 TMCO1 TMCO4 TMCO6 TMED1 TMED10 TMED2 TMED3 TMED4 TMED7 TMED7-TICAM2 TMED8 TMED9 TMEM100 TMEM101 TMEM105 TMEM106A TMEM106B TMEM106C TMEM107 TMEM109
TMEM109-DT TMEM11 TMEM11-DT TMEM115 TMEM117 TMEM119 TMEM120B TMEM121 TMEM121B TMEM123 TMEM123-DT TMEM126A TMEM127 TMEM129 TMEM130 TMEM131 TMEM131L TMEM132A TMEM132B TMEM134 TMEM135 TMEM138 TMEM139 TMEM140 TMEM141
TMEM143 TMEM144 TMEM145 TMEM147 TMEM147-AS1 TMEM14C TMEM14EP TMEM150A TMEM154 TMEM156 TMEM160 TMEM161A TMEM161B TMEM161B-DT TMEM164 TMEM165 TMEM167B-DT TMEM169 TMEM170B TMEM175 TMEM179B TMEM18 TMEM18-DT TMEM182 TMEM183A
TMEM183BP TMEM184A TMEM184B TMEM185B TMEM187 TMEM191A TMEM198 TMEM198B TMEM200A TMEM201 TMEM203 TMEM205 TMEM208 TMEM210 TMEM214 TMEM216 TMEM217 TMEM219 TMEM220 TMEM221 TMEM222 TMEM229B TMEM230 TMEM234 TMEM235
TMEM237 TMEM238 TMEM242 TMEM243 TMEM245 TMEM25 TMEM250 TMEM254 TMEM256 TMEM258 TMEM259 TMEM263 TMEM263-DT TMEM266 TMEM266-AS1 TMEM267 TMEM268 TMEM272 TMEM273 TMEM274P TMEM277P TMEM30A-DT TMEM37 TMEM38A TMEM39A
TMEM39B TMEM40 TMEM41A TMEM41B TMEM42 TMEM43 TMEM44 TMEM45A TMEM50A TMEM50B TMEM52 TMEM59 TMEM59L TMEM60 TMEM62 TMEM63A TMEM63B TMEM63C TMEM64 TMEM65 TMEM69 TMEM70 TMEM72-AS1 TMEM79 TMEM80
TMEM86A TMEM87A TMEM87B TMEM9 TMEM91 TMEM94 TMEM97P1 TMEM9B TMLHE TMOD2 TMOD3 TMPO TMPO-AS1 TMPPE TMPRSS3 TMPRSS6 TMSB10 TMSB4X TMT1A TMT1B TMTC2 TMUB1 TMUB2 TMX1 TMX3
TMX4 TNC TNF TNFAIP1 TNFAIP3 TNFAIP8 TNFRSF10A TNFRSF10A-DT TNFRSF10B TNFRSF10B-AS1 TNFRSF10C TNFRSF11A TNFRSF11B TNFRSF12A TNFRSF13B TNFRSF13C TNFRSF14 TNFRSF17 TNFRSF18 TNFRSF1A TNFRSF1B TNFRSF21 TNFRSF25 TNFRSF4 TNFRSF8
TNFRSF9 TNFSF10 TNFSF11 TNFSF12 TNFSF12-TNFSF13 TNFSF13 TNFSF13B TNFSF14 TNFSF15 TNFSF4 TNIK TNIP1 TNIP2 TNK1 TNK2 TNKS TNKS2 TNKS2-DT TNNI1 TNNI2 TNNT2 TNNT3 TNPO1 TNPO2 TNPO3
TNRC18 TNRC6A TNRC6B TNRC6C TNS1 TNS2 TNS2-AS1 TNS3 TNS4 TOB1 TOB1-AS1 TOB2 TOGARAM1 TOLLIP TOLLIP-DT TOM1 TOM1L1 TOM1L2 TOMM20 TOMM20L TOMM22 TOMM40 TOMM40L TOMM5 TOMM7
TOMM70 TONSL TOP1 TOP1MT TOP2B TOP3A TOP3B TOP6BL TOPBP1 TOPORS TOR1A TOR1AIP1 TOR1AIP2 TOR1B TOR2A TOR3A TOR4A TOX TOX-DT TOX4 TP53BP1 TP53BP2 TP53I11 TP53I13 TP53I3
TP53TG1 TP53TG5 TP63 TP73 TPCN1 TPCN2 TPD52L2 TPGS1 TPGS2 TPI1 TPI1P2 TPK1 TPM1 TPM2 TPM3 TPM3P9 TPM4 TPMT TPP1 TPP2 TPR TPRA1 TPRG1 TPRN TPST1
TPST2 TPT1 TRA2B TRABD TRAC TRADD TRAF1 TRAF2 TRAF3IP2 TRAF3IP2-AS1 TRAF3IP3 TRAF4 TRAF6 TRAF7 TRAFD1 TRAIP TRAJ10 TRAJ13 TRAJ14 TRAJ18 TRAJ22 TRAJ23 TRAJ24 TRAJ26 TRAJ27
TRAJ34 TRAJ35 TRAJ37 TRAJ44 TRAJ47 TRAJ49 TRAJ5 TRAJ50 TRAJ52 TRAJ53 TRAJ54 TRAJ56 TRAJ57 TRAJ58 TRAJ59 TRAJ6 TRAJ60 TRAJ61 TRAJ7 TRAK1 TRAK2 TRAM1 TRAM2 TRAM2-AS1 TRAP1
TRAPPC1 TRAPPC10 TRAPPC11 TRAPPC12 TRAPPC13 TRAPPC14 TRAPPC2 TRAPPC2B TRAPPC2L TRAPPC3 TRAPPC4 TRAPPC5 TRAPPC6B TRAPPC8 TRAPPC9 TRAV14DV4 TRAV35 TRAV5 TRBJ2-1 TRBJ2-2 TRBV12-2 TRBV14 TRBV29-1 TRBV30 TRBV5-5
TRBV5-6 TRBV6-1 TRBV6-7 TRBV6-8 TRBV8-1 TRCR1 TRD-AS1 TRDD3 TRDMT1 TRDV2 TREML2 TRERF1 TREX1 TREX2 TRGV1 TRGV11 TRGV3 TRGV5P TRGV7 TRGV9 TRGVB TRIAP1 TRIB1 TRIB2 TRIB3
TRIM11 TRIM11-AS1 TRIM13 TRIM14 TRIM2 TRIM22 TRIM23 TRIM24 TRIM25 TRIM26 TRIM27 TRIM28 TRIM3 TRIM31 TRIM32 TRIM33 TRIM34 TRIM35 TRIM36 TRIM37 TRIM38 TRIM39 TRIM4 TRIM41 TRIM44
TRIM45 TRIM46 TRIM47 TRIM52 TRIM55 TRIM56 TRIM59 TRIM59-IFT80 TRIM61 TRIM65 TRIM69 TRIM7 TRIM8 TRIM9 TRIO TRIOBP TRIP10 TRIP12 TRIP4 TRIP6 TRIQK TRIR TRIT1 TRMO TRMT1
TRMT10A TRMT11 TRMT112 TRMT13 TRMT2A TRMT2B TRMT44 TRMT5 TRMT6 TRMT61A TRMT61B TRMU TRNAU1AP TRNT1 TROAP TRPC3 TRPC4AP TRPC6P5 TRPM2 TRPT1 TRPV2 TRPV3 TRRAP TSACC TSC1
TSC2 TSC22D1 TSC22D1-AS1 TSC22D2 TSC22D3 TSC22D4 TSEN2 TSEN34 TSEN54 TSFM TSG101 TSGA10 TSHR TSKU TSKU-AS1 TSLIG1 TSLIG3B TSLIG3C TSLP TSN TSNARE1 TSNAX TSNAX-DISC1 TSNAX-DT TSNAXIP1
TSPAN1 TSPAN10 TSPAN11 TSPAN12 TSPAN13 TSPAN14 TSPAN16 TSPAN17 TSPAN18 TSPAN3 TSPAN32 TSPAN33 TSPAN4 TSPAN5 TSPAN9 TSPO TSPOAP1 TSPOAP1-AS1 TSPY26P TSPYL2 TSR1 TSR2 TSR3 TSSC4 TSSK3
TSSK5P TSSK6 TST TSTD1 TSTD2 TSTD3 TTBK1 TTBK2 TTC12 TTC12-DT TTC13 TTC14 TTC14-DT TTC16 TTC17 TTC19 TTC21A TTC21B TTC22 TTC23 TTC23L TTC24 TTC28-AS1 TTC3 TTC31
TTC32 TTC33 TTC36-AS1 TTC38 TTC39A TTC39B TTC39C TTC41P TTC7A TTC8 TTC9C TTF2 TTI1 TTI2 TTK TTL TTLL1 TTLL10 TTLL10-AS1 TTLL11 TTLL12 TTLL13 TTLL3 TTLL4 TTLL6
TTLL7 TTLL9 TTPA TTYH1 TTYH2 TTYH3 TUBA1A TUBA1B TUBA1C TUBA3FP TUBA3GP TUBA4A TUBA4B TUBA8 TUBB TUBB2A TUBB3 TUBB4A TUBB4B TUBB6 TUBD1 TUBG2 TUBGCP2 TUBGCP3 TUBGCP4
TUBGCP5 TUBGCP6 TUFM TUFT1 TUG1 TULP3 TULP4 TUT1 TUT4 TUT7 TVP23A TVP23B TVP23CP1 TWF2 TWF2-DT TWNK TWSG1 TWSG1-DT TXLNA TXLNG TXN TXN2 TXNDC11 TXNDC12 TXNDC15
TXNDC16 TXNDC17 TXNDC5 TXNDC9 TXNIP TXNL1 TXNL4A TXNL4B TXNRD1 TXNRD2 TYK2 TYMP TYMS TYRO3 TYSND1 TYW1 TYW1B TYW3 TYW5 TZMP1 U2AF1L4 U2AF2 U2SURP U2SURP-AS1 U62631.1
UACA UAP1L1 UBA1 UBA2 UBA3 UBA5 UBA52 UBA6 UBA6-DT UBA7 UBAC2 UBAC2-AS1 UBALD1 UBALD2 UBAP1 UBAP2 UBAP2L UBASH3B UBB UBC UBE2A UBE2B UBE2C UBE2D2 UBE2D3
UBE2E1 UBE2E2 UBE2E2-DT UBE2E3 UBE2F UBE2F-SCLY UBE2G1 UBE2H UBE2I UBE2J1 UBE2J2 UBE2L5 UBE2L6 UBE2M UBE2N UBE2O UBE2Q1 UBE2Q2 UBE2Q2P1 UBE2R2 UBE2S UBE2V1 UBE2V1P10 UBE2V2 UBE2W
UBE2Z UBE3A UBE3B UBE3C UBE3D UBE4A UBE4B UBFD1 UBIAD1 UBL4A UBL5 UBL7 UBL7-DT UBN1 UBOX5 UBP1 UBQLN1-AS1 UBQLN4 UBR2 UBR4 UBR5 UBTD1 UBTF UBXN1 UBXN11
UBXN2A UBXN2B UBXN4 UBXN6 UBXN7 UBXN8 UCHL1 UCHL1-DT UCHL3 UCHL5 UCK1 UCK2 UCKL1 UCN2 UCP2 UEVLD UFC1 UFD1 UFL1 UFM1 UFSP1 UFSP2 UGCG UGGT1 UGGT2
UGP2 UGT2B26P UGT8 UHMK1 UHRF1 UHRF2 UICLM UIMC1 ULK3 UMODL1 UMODL1-AS1 UMPS UNC119 UNC13B UNC13D UNC45A UNC50 UNC5A UNC5C UNC79 UNC93B1 UNG UNK UNKL UNKL-AS1
UPB1 UPF1 UPF2 UPF3A UPF3B UPK3A UPP1 UPP2 UPRT UQCC1 UQCC2 UQCC4 UQCC5 UQCC6 UQCR10 UQCR11 UQCRC1 UQCRC2 UQCRFS1 UQCRH UQCRQ URAHP URB1 URGCP URGCP-MRPS24
URI1 URM1 UROD UROS USB1 USE1 USF1 USF2 USF3 USH1G USHBP1 USP10 USP11 USP12 USP13 USP15 USP16 USP19 USP20 USP21 USP22 USP24 USP3 USP3-AS1 USP30
USP31 USP32 USP33 USP34 USP34-DT USP36 USP37 USP39 USP4 USP41P USP42 USP45 USP46 USP46-DT USP47 USP48 USP49 USP5 USP53 USP54 USP6NL USP6NL-AS1 USP7 USP7-AS1 USP8
USP9X USPL1 UST UTP11 UTP18 UTP23 UTP25 UTP3 UTP4 UTRN UTS2B UVRAG UVSSA UXS1 UXT VAMP1 VAMP2 VAMP3 VAMP4 VAMP5 VAMP7 VAMP8 VANGL1 VAPA VAPB
VARS1 VARS2 VASH1 VASP Vault-3 VAV1 VAV2 VAV3 VAV3-AS1 VBP1 VCAN VCF1 VCF2 VCL VCP VCPIP1 VCPKMT VDAC1 VDAC2 VDAC3 VDR VEGFA VEGFB VEZF1 VEZT
VGF VGLL2 VGLL4 VHL VIL1 VILL VIM VIM-AS1 VIPAS39 VIPR1 VIRMA VIRMA-DT VKORC1 VKORC1L1 VLDLR VLDLR-AS1 VMA12 VMA21 VMP1 VNN1 VNN2 VOPP1 VPREB1 VPREB3 VPS13A
VPS13B VPS13B-DT VPS13C VPS13D VPS18 VPS26B VPS26C VPS28 VPS29 VPS33A VPS33B VPS33B-DT VPS35L VPS36 VPS37B VPS37C VPS41 VPS45 VPS4B VPS50 VPS51 VPS51P1 VPS52 VPS53 VPS72
VPS9D1 VPS9D1-AS1 VRK1 VRK3 VRTN VSIG10 VSIG10L VSNL1 VSTM4 VTA1 VTI1B VTN VTRNA1-2 VTRNA1-3 VTRNA2-1 VTRNA2-2P VWA1 VWA5B1 VWA5B2 VWA7 VWA8 VWA8-AS1 VWCE VXN WAC
WAPL WARS1 WARS2-AS1 WAS WASHC2A WASHC2C WASHC2FP WASHC4 WASHC5 WBP1 WBP1LP1 WBP2NL WBP4 WDFY1 WDFY2 WDFY3-AS2 WDFY4 WDHD1 WDPCP WDR1 WDR11 WDR11-DT WDR12 WDR13 WDR19
WDR20 WDR24 WDR25 WDR26 WDR27 WDR3 WDR31 WDR33 WDR35 WDR35-DT WDR36 WDR37 WDR38 WDR4 WDR41 WDR43 WDR45 WDR45B WDR47 WDR48 WDR5 WDR53 WDR54 WDR55 WDR59
WDR5B WDR5B-DT WDR6 WDR62 WDR73 WDR74 WDR75 WDR76 WDR77 WDR81 WDR82 WDR83 WDR86 WDR86-AS1 WDR87 WDR89 WDR90 WDR91 WDR93 WDR97 WDSUB1 WDTC1 WEE1 WEE2P1 WFDC2
WFDC3 WFDC9 WHAMM WHR1 WHRN WHSC1L2P WIF1 WIPF1 WIPF2 WIPI2 WIZ WNK1 WNK2 WNK4 WNT10A WNT10B WNT2 WNT2B WNT5A-AS1 WNT5B WRAP73 WRN WRNIP1 WSB1 WSB2
WSCD2 WT1 WT1-AS WTAP WWC1 WWC3 WWOX WWP1 WWP1-AS1 WWP2 WWTR1 WWTR1-AS1 XAF1 XBP1 XDH XIST XKR6 XKR8 XNDC1N XPA XPNPEP1 XPNPEP2 XPNPEP3 XPO1 XPO5
XPO6 XPO7 XPOT XPOTP1 XPR1 XRCC2 XRCC3 XRCC5 XRCC6 XRN2 XRRA1 XTBD1 XXYLT1 XXYLT1-AS1 XXYLT1-AS2 XYLB XYLT1 XYLT2 YAE1 YAE1-DT YAF2 YAP1-DT YARS1 YBEY YBX1
YBX2 YBX3 YDJC YEATS2 YEATS4 YES1 YIF1A YIF1B YIPF2 YIPF3 YIPF4 YIPF5 YIPF7 YJU2 YJU2B YKT6 YLPM1 YME1L1 YPEL1 YPEL2 YPEL3 YPEL3-DT YPEL5 YRDC YTHDC2
YTHDF1 YTHDF2 YWHAB YWHAE YWHAG YWHAH-AS1 YWHAQ YWHAZ Y_RNA Z82173.1 Z82244.2 Z83851.2 Z93241.1 Z93930.2 Z94721.1 Z98749.1 Z98752.4 Z99774.1 Z99943.1 ZACN ZAN ZAP70 ZAR1L ZBED11 ZBED3-AS1
ZBED4 ZBED5 ZBED5-AS1 ZBED6 ZBED8L ZBP1 ZBTB1 ZBTB11-AS1 ZBTB12 ZBTB14 ZBTB17 ZBTB18 ZBTB20 ZBTB20-AS5 ZBTB21 ZBTB22 ZBTB24 ZBTB25 ZBTB26 ZBTB3 ZBTB32 ZBTB33 ZBTB34 ZBTB35 ZBTB37
ZBTB38 ZBTB39 ZBTB4 ZBTB41 ZBTB42 ZBTB43 ZBTB44 ZBTB44-DT ZBTB45 ZBTB46 ZBTB47 ZBTB6 ZBTB7A ZBTB7B ZBTB7C ZBTB8A ZBTB9 ZC2HC1A ZC2HC1C ZC3H10 ZC3H11A ZC3H12A ZC3H12C ZC3H12D ZC3H13
ZC3H14 ZC3H15 ZC3H18 ZC3H3 ZC3H4 ZC3H6 ZC3H7A ZC3H7B ZC3H8 ZC3HAV1 ZC3HAV1L ZC3HC1 ZC4H2 ZCCHC12 ZCCHC2 ZCCHC24 ZCCHC4 ZCCHC7 ZCCHC8 ZCCHC9 ZCWPW1 ZCWPW2 ZDHHC1 ZDHHC12 ZDHHC13
ZDHHC14 ZDHHC15 ZDHHC16 ZDHHC17 ZDHHC18 ZDHHC1P1 ZDHHC2 ZDHHC20P1 ZDHHC21 ZDHHC23 ZDHHC24 ZDHHC4 ZDHHC5 ZDHHC6 ZDHHC7 ZDHHC8 ZDHHC9 ZEB1 ZEB1-AS1 ZEB2 ZEB2-AS1 ZER1 ZFAND1 ZFAND2A ZFAND2A-DT
ZFAND2B ZFAND3 ZFAND4 ZFAND5 ZFAND6 ZFAS1 ZFAT ZFHX2 ZFHX3-AS1 ZFP1 ZFP14 ZFP2 ZFP3-DT ZFP30 ZFP36 ZFP36L1 ZFP36L2 ZFP41 ZFP62 ZFP64 ZFP69 ZFP69B ZFP82 ZFP91 ZFPL1
ZFPM1 ZFPM1-AS1 ZFPM2 ZFR ZFR2 ZFTA ZFX ZFX-AS1 ZFYVE16 ZFYVE19 ZFYVE21 ZFYVE26 ZFYVE27 ZFYVE28 ZFYVE9 ZGLP1 ZGPAT ZGRF1 ZHX1 ZHX1-C8orf76 ZHX3 ZIK1 ZKSCAN2 ZKSCAN3 ZKSCAN4
ZKSCAN7 ZKSCAN8 ZMAT2 ZMAT3 ZMAT5 ZMIZ1 ZMIZ1-AS1 ZMIZ2 ZMPSTE24 ZMYM1 ZMYM2 ZMYM3 ZMYM4 ZMYM5 ZMYND12 ZMYND15 ZMYND8 ZNF10 ZNF101 ZNF106 ZNF107 ZNF12 ZNF121 ZNF133 ZNF134
ZNF136 ZNF140 ZNF141 ZNF143 ZNF143-AS1 ZNF146 ZNF148 ZNF155 ZNF16 ZNF160 ZNF165 ZNF17 ZNF174 ZNF18 ZNF181 ZNF182 ZNF184 ZNF185 ZNF19 ZNF20 ZNF200 ZNF202 ZNF207 ZNF212 ZNF213
ZNF213-AS1 ZNF215 ZNF217 ZNF219 ZNF22 ZNF22-AS1 ZNF221 ZNF223 ZNF224 ZNF227 ZNF23 ZNF230 ZNF230-DT ZNF232 ZNF232-AS1 ZNF233 ZNF234 ZNF236-DT ZNF239 ZNF24 ZNF248 ZNF25 ZNF25-DT ZNF250 ZNF251
ZNF252P ZNF252P-AS1 ZNF26 ZNF260 ZNF264 ZNF266 ZNF274 ZNF276 ZNF277 ZNF28 ZNF280B ZNF280D ZNF281 ZNF282 ZNF286A ZNF292 ZNF295-AS1 ZNF3 ZNF30 ZNF304 ZNF316 ZNF317 ZNF319 ZNF320 ZNF321P
ZNF324B ZNF326 ZNF329 ZNF331 ZNF333 ZNF335 ZNF337 ZNF337-AS1 ZNF33A ZNF33B ZNF34 ZNF341 ZNF343 ZNF345 ZNF346 ZNF354B ZNF362 ZNF365 ZNF366 ZNF367 ZNF37A ZNF37BP ZNF382 ZNF383 ZNF384
ZNF385A ZNF385C ZNF391 ZNF395 ZNF397 ZNF398 ZNF407 ZNF407-AS1 ZNF408 ZNF41 ZNF410 ZNF414 ZNF416 ZNF420 ZNF423 ZNF425 ZNF428 ZNF432 ZNF433-AS1 ZNF436 ZNF436-AS1 ZNF440 ZNF441 ZNF442 ZNF443
ZNF444 ZNF446 ZNF449 ZNF45 ZNF451 ZNF460 ZNF461 ZNF467 ZNF470 ZNF470-DT ZNF473 ZNF473CR ZNF48 ZNF480 ZNF487 ZNF488 ZNF490 ZNF491 ZNF496 ZNF497 ZNF500 ZNF507 ZNF511 ZNF511-PRAP1 ZNF512
ZNF512B ZNF513 ZNF514 ZNF516 ZNF516-AS1 ZNF517 ZNF518A ZNF518B ZNF519 ZNF525 ZNF526 ZNF527 ZNF528-AS1 ZNF530 ZNF540 ZNF544 ZNF546 ZNF547 ZNF548 ZNF549 ZNF554 ZNF555 ZNF558 ZNF559 ZNF559-ZNF177
ZNF561 ZNF561-AS1 ZNF563 ZNF564 ZNF565 ZNF566 ZNF566-AS1 ZNF569 ZNF56P ZNF570 ZNF572 ZNF575 ZNF576 ZNF580 ZNF581 ZNF583 ZNF584 ZNF585B ZNF586 ZNF587B ZNF589 ZNF592 ZNF593 ZNF594 ZNF594-DT
ZNF596 ZNF597 ZNF598 ZNF599 ZNF600 ZNF607 ZNF608 ZNF609 ZNF611 ZNF618 ZNF621 ZNF623 ZNF624 ZNF627 ZNF628 ZNF629 ZNF638 ZNF639 ZNF641 ZNF644 ZNF652 ZNF652-AS1 ZNF653 ZNF654 ZNF655
ZNF664 ZNF665 ZNF668 ZNF670 ZNF670-ZNF695 ZNF671 ZNF672 ZNF674 ZNF674-AS1 ZNF675 ZNF677 ZNF687 ZNF687-AS1 ZNF689 ZNF692 ZNF692-DT ZNF696 ZNF7 ZNF70 ZNF700 ZNF701 ZNF704 ZNF706 ZNF708 ZNF709
ZNF71 ZNF710 ZNF711 ZNF714 ZNF717 ZNF718 ZNF721 ZNF724 ZNF736 ZNF737 ZNF740 ZNF746 ZNF747 ZNF747-DT ZNF75A ZNF75D ZNF76 ZNF761 ZNF763 ZNF764 ZNF767P ZNF768 ZNF77 ZNF770 ZNF771
ZNF774 ZNF775 ZNF776 ZNF780A ZNF780B ZNF781 ZNF782 ZNF783 ZNF785 ZNF786 ZNF79 ZNF790 ZNF792 ZNF799 ZNF8 ZNF8-DT ZNF8-ERVK3-1 ZNF800 ZNF81 ZNF814 ZNF816 ZNF816-ZNF321P ZNF821 ZNF827 ZNF831
ZNF839 ZNF84-DT ZNF843 ZNF844 ZNF85 ZNF852 ZNF860 ZNF865 ZNF875 ZNF878 ZNF890P ZNF892 ZNF91 ZNFX1 ZNG1A ZNHIT1 ZNHIT2 ZNHIT3 ZNHIT6 ZNRD2 ZNRF1 ZNRF2 ZNRF3-AS1 ZP1 ZP3
ZPBP2 ZPLD2P ZPR1 ZRANB3 ZRSR2 ZSCAN12 ZSCAN16 ZSCAN16-AS1 ZSCAN2 ZSCAN20 ZSCAN21 ZSCAN22 ZSCAN25 ZSCAN26 ZSCAN29 ZSCAN32 ZSCAN5A ZSCAN5A-AS1 ZSCAN5C ZSCAN9 ZSWIM1 ZSWIM2 ZSWIM3 ZSWIM5 ZSWIM6
ZSWIM7 ZSWIM8 ZSWIM9 ZW10 ZXDC ZYG11A ZYX ZZEF1 ZZZ3
